Organism: Danio rerio
Source: Gene Ontology annotations
Aspect: biological process
Evidence codes: IBA biological aspect of ancestor

Genes annotated directly (2):
- nisch (nischarin): involved in, IBA
- rhoga (ras homolog family member Ga): involved in, IBA

GO term: Rac protein signal transduction
An intracellular signaling cassette in which a small monomeric GTPase of the Rac subfamily relays a signal.
Identifier: GO:0016601
Synonyms: Rac mediated signal transduction
Parent terms: is a small GTPase-mediated signal transduction
